# CSRNP2 (cysteine and serine rich nuclear protein 2)

Organism: Homo sapiens
Source: DoRothEA, low-confidence levels D and E
Confidence scale: A (highest, curated) to E (lowest, predicted from motifs or co-expression)

Confidence E, positive mode of regulation (219):
ABHD13, ABI2, ABL2, AGO2, AGO3, AKIRIN1, AMMECR1L, ANKLE2, ANKRD27, ARIH2, ARL10, ARL13B, ARMCX2, ASNS, ATN1, ATP11C, ATP6V0A2, ATP6V1C1, BAZ1B, BOD1, BRAF, BRD1, BRPF1, BTBD7, C10orf88,
C19orf12, C1orf216, C1orf52, C5orf22, C5orf24, CAMSAP2, CAMTA1, CBFB, CBL, CBLB, CDR2, CGRRF1, CHMP7, CNIH4, COMMD2, CRK, CRTC3, CRY1, CSNK1D, CUL1, DCAF7, DCP1A, DCUN1D2, DDX23, DDX5,
DEDD, DESI2, DNAJA1, DNAJC16, DNAJC2, DNAL1, DNM1L, DRAM1, DUSP14, E2F6, EED, EIF1AD, EIF5A2, ELMO2, FAM222B, FAM53C, FBXO28, FBXO45, FERRY3, FNTA, FXR2, GDF11, GKAP1, GLIS2, GLS,
GOLGA7, HDX, HSPH1, IKZF4, IL6ST, ILKAP, INTS15, IRGQ, JAM3, KBTBD2, KCTD6, KDM2A, KDSR, KIF7, KLHL18, KLHL20, KPNA1, LCAT, LINC02693, LPCAT1, LRCH3, LRP12, LRRC57, MAML1, MARS1,
MBD1, MED1, MED17, MEPCE, MORC2, MOSMO, MRAS, MTA2, MTCL2, MTERF3, MTF1, MTMR9, MTRR, NCOA5, NRF1, NSMCE3, NXF1, PDE12, PHLPP2, PIP4K2B, PIP5K1A, PLEKHA1, PLEKHA3, POFUT4, POGK,
POM121C, PPP2R2D, PRCC, PRDM2, PRDM4, PYGO1, RAB11FIP5, RABEP1, RAD1, RALGAPB, RBM22, RBMS2, RC3H2, RGP1, RIPOR1, RMC1, RNF34, RNF41, RNPS1, RPP14, RRAGC, RUBCN, RYK, SACS, SAFB,
SBNO1, SEC61A2, SENP1, SENP5, SKI, SLC12A4, SLC37A3, SLC41A1, SMAD2, SMURF2, SPECC1L, SPINDOC, SSH1, STRIP1, STX2, STX6, TAF5, TASOR2, TBC1D12, TBC1D20, TBC1D25, TENT4B, TERF2, TERF2IP, TESK1,
TEX30, TFE3, THAP12, TM2D3, TMEM170A, TMEM184B, TOR1A, TRAPPC2, TRIO, TSC22D2, TXLNA, UBE2Q1, UBE2Z, UBP1, UBTD2, UIMC1, URGCP, USP42, VEZF1, WDR82, WIZ, YAF2, YTHDF1, YTHDF2, ZBTB35,
ZBTB49, ZFTA, ZNF202, ZNF263, ZNF281, ZNF286A, ZNF322, ZNF35, ZNF354A, ZNF583, ZNF615, ZNF641, ZNF71, ZNF746, ZNF829, ZNFX1, ZSCAN21, ZSCAN29, ZSCAN9
